Organism: Rattus norvegicus
Source: Rat Genome Database disease ontology annotations
Evidence codes: ISO sequence orthology

Genes annotated directly (4):
- Abcb6 (ATP binding cassette subfamily B member 6): ISO from ClinVar PMID:25741868
- Aco2 (aconitase 2): ISO from ClinVar PMID:25741868
- Hmbs (hydroxymethylbilane synthase): ISO from ClinVar PMID:10657149
- Ppox (protoporphyrinogen oxidase): ISO from ClinVar PMID:28492532

Further genes annotated to more specific terms (16):
- Abcg2 (ATP binding cassette subfamily G member 2)
- Alad (aminolevulinate dehydratase)
- Alas2 (5'-aminolevulinate synthase 2)
- Areg (amphiregulin)
- Btc (betacellulin)
- Clpx (caseinolytic mitochondrial matrix peptidase chaperone subunit X)
- Cpox (coproporphyrinogen oxidase)
- Cyp1a1 (cytochrome P450, family 1, subfamily a, polypeptide 1)
- Cyp1a2 (cytochrome P450, family 1, subfamily a, polypeptide 2)
- Ereg (epiregulin)
- Fech (ferrochelatase)
- G6pd (glucose-6-phosphate dehydrogenase)
- Gstm1 (glutathione S-transferase mu 1)
- Hfe (homeostatic iron regulator)
- Ndc1 (NDC1 transmembrane nucleoporin)
- Urod (uroporphyrinogen decarboxylase)

Disease: acute porphyria
A porphyria that has symptom abdominal pain, has symptom neuropathy, has symptom autonomic instability and has symptom psychosis.
Identifier: DOID:3133
Synonyms: acute porphyrias; hepatic porphyria
Parent terms: is a porphyria
Child terms with annotated genes: hereditary coproporphyria (3); erythropoietic protoporphyria (8); porphyria cutanea tarda (7); acute intermittent porphyria (5); variegate porphyria (3); hepatoerythropoietic porphyria (1); ALAD-Deficiency Porphyria (2)
